# focal nonepidermolytic palmoplantar keratoderma

Organism: Homo sapiens
Source: Rat Genome Database disease ontology annotations
Evidence codes: IAGP association of genotype and phenotype

A nonepidermolytic palmoplantar keratoderma characterized by localized areas of hyperkeratosis located mainly on pressure points and sites of recurrent friction.

Genes annotated directly (1):
- TRPV3 (transient receptor potential cation channel subfamily V member 3): IAGP from ClinVar; IAGP from ClinVar PMID:25741868; IAGP from ClinVar PMID:28492532

Further genes annotated to more specific terms (1):
KRT16

Identifier: DOID:0111708
Synonyms: early onset tylosis (type B); familial tylosis; FNEPPK; Focal non epidermolytic palmoplantar keratoderma; Focal Palmoplantar Keratoderma; hyperkeratosis of the palms and soles and esophageal papillomas
Parent terms: is a nonepidermolytic palmoplantar keratoderma; is a papilloma
Child terms with annotated genes: focal nonepidermolytic palmoplantar keratoderma 1 (1); focal nonepidermolytic palmoplantar keratoderma 2 (1)
